# Cholesterolosis of gallbladder

Organism: Homo sapiens
Source: Enrichr library PheWeb 2019
Set type: genes mapped to variants associated with a trait
Resource: http://pheweb.sph.umich.edu/

Genes (15):
- HIVEP1 (HIVEP zinc finger 1)
- ZMAT4 (zinc finger matrin-type 4)
- EYA2 (EYA transcriptional coactivator and phosphatase 2)
- KLHL1 (kelch like family member 1)
- FIP1L1 (factor interacting with PAPOLA and CPSF1)
- TBX18 (T-box transcription factor 18)
- RFC3 (replication factor C subunit 3)
- KCNK9 (potassium two pore domain channel subfamily K member 9)
- SCFD2 (sec1 family domain containing 2)
- ALDH1L1 (aldehyde dehydrogenase 1 family member L1)
- LNX1 (ligand of numb-protein X 1)
- SPHKAP (SPHK1 interactor, AKAP domain containing)
- ERBB4 (erb-b2 receptor tyrosine kinase 4)
- PID1 (phosphotyrosine interaction domain containing 1)
- IL20RB (interleukin 20 receptor subunit beta)
